Organism: Homo sapiens
Source: miEAA, miRWalk GO mature

microRNAs (5):
- hsa-miR-181a-5p
- hsa-miR-155-5p
- hsa-miR-124-3p
- hsa-miR-335-5p
- hsa-miR-132-3p

microRNA set: GO0047499 calcium independent phospholipase a2 activity
